Set: meiotic cell cycle (GO:0051321)
Species: Drosophila melanogaster
Database: FlyEnrichr library GO Biological Process GeneRIF Predicted zscore
Set type: genes predicted for the term from their co-expression with genes already linked to it

Genes (41):
gwl, CycA, dup, Ada2b, Mcm2, me31B, Mcm10, mu2, Marcal1, nopo, Sse, spag, Cdk2, grp, polo, gammaTub37C, elg1, esc, Grip71, MAN1, phr6-4, lok, CG6927, CycD, Cenp-C,
Sas-4, Ote, BigH1, rig, Art1, aurA, dnk, CoRest, ADD1, Larp7, CycE, Klp67A, Ptp61F, bam, spd-2, dco
